heme
Homo sapiens, DSigDB

Evidence: Therapeutic Target Database

Inhibitor (12):
- NOS3 (nitric oxide synthase 3)
- HMOX1 (heme oxygenase 1)
- CBS (cystathionine beta-synthase)
- ALOX5 (arachidonate 5-lipoxygenase)
- PTGS2 (prostaglandin-endoperoxide synthase 2)
- NOS2 (nitric oxide synthase 2)
- HBA2 (hemoglobin subunit alpha 2)
- CYP3A4 (cytochrome P450 family 3 subfamily A member 4)
- NOS1 (nitric oxide synthase 1)
- HBA1 (hemoglobin subunit alpha 1)
- PTGS1 (prostaglandin-endoperoxide synthase 1)
- HBB (hemoglobin subunit beta)
